Gene set: TG(18:2(9Z,12Z)/22:1(13Z)/22:2(13Z,16Z))
Species: Homo sapiens
Database: Harmonizome dataset HMDB Metabolites of Enzymes
Link: http://www.hmdb.ca/metabolites/HMDB52596
Set type: metabolite
Association: protein-metabolite associations by manual literature curation
Measurement: association by literature curation

Genes (34):
APOA1, APOA4, APOA5, APOB, APOC3, APOE, CD36, CEL, CES1, CETP, CPT1A, CPT1B, CPT2, DGAT1, DGAT2, LIPA, LIPC, LIPE, LIPF, LIPG, LPL, MGLL, MOGAT1, MOGAT2, MOGAT3,
MTTP, P4HB, PLB1, PNLIP, PNLIPRP1, PNLIPRP2, PNPLA3, PNPLA4, SLC27A1
